# tissue morphogenesis

Organism: Arabidopsis thaliana
Source: Gene Ontology annotations
Aspect: biological process
Evidence codes: IMP mutant phenotype

The process in which the anatomical structures of a tissue are generated and organized.

Genes annotated directly (2):
- SUB (Leucine-rich repeat protein kinase family protein): involved in, IMP PMID:25256344
- QKY (C2 calcium/lipid-binding plant phosphoribosyltransferase family protein): involved in, IMP PMID:25256344

Further genes annotated to more specific terms (3):
AUX1 EIN2 GN

Identifier: GO:0048729
Parent terms: is a anatomical structure morphogenesis; part of tissue development
Child terms with annotated genes: morphogenesis of an epithelium (3)
